Dermatan sulfate biosynthesis
Homo sapiens, Harmonizome dataset Reactome Pathways 2024

Link: https://reactome.org/PathwayBrowser/#/R-HSA-2022923
Set type: pathway
Association: protein-pathway associations from curated pathways
Measurement: association by literature curation

Genes (11):
BCAN, BGN, CHST14, CSPG4, CSPG5, DCN, DSE, DSEL, NCAN, UST, VCAN
